mitochondrial protein processing
Homo sapiens, Gene Ontology annotations

The peptide cleavage of mitochondrial proteins, including cleavage contributing to their import.

Identifier: GO:0034982
Parent terms: is a protein processing
Aspect: biological process
Evidence codes: IBA biological aspect of ancestor; IDA direct assay; IEA electronic annotation; IMP mutant phenotype; ISS sequence or structural similarity

Genes annotated directly (9):
- PARL (presenilin associated rhomboid like): involved in, IDA (part of regulation of protein localization to mitochondrion) PMID:29301859
- SPG7 (SPG7 matrix AAA peptidase subunit, paraplegin): involved in, IDA PMID:31327635; IBA
- PMPCA (peptidase, mitochondrial processing subunit alpha): involved in, IDA PMID:29301859
- OMA1 (OMA1 zinc metallopeptidase): involved in, IDA PMID:25275009; IMP PMID:25605331; IEA
- ATP23 (ATP23 metallopeptidase and ATP synthase assembly factor homolog): involved in, IBA
- YME1L1 (YME1 like 1 ATPase): involved in, IMP PMID:27495975; IEA
- PMPCB (peptidase, mitochondrial processing subunit beta): involved in, IDA PMID:29301859
- AFG3L2 (AFG3 like matrix AAA peptidase subunit 2): involved in, IDA PMID:31327635; IMP PMID:41075794; IBA; IEA
- STOML2 (stomatin like 2): involved in, ISS; IEA

Complexes and other annotated entities (2):
- m-AAA protease complex, AFG3L2-SPG7 variant: involved in, IDA PMID:31327635
- m-AAA protease complex, AFG3L2 variant: involved in, IDA PMID:31327635
